Organism: Mus musculus
Source: miEAA, GO Annotations indirect mature

microRNAs (26):
mmu-miR-10a-3p, mmu-miR-1195, mmu-miR-1199-5p, mmu-miR-129-1-3p, mmu-miR-129-2-3p, mmu-miR-134-5p, mmu-miR-150-5p, mmu-miR-181a-5p, mmu-miR-185-5p, mmu-miR-27a-5p, mmu-miR-3064-5p, mmu-miR-3085-3p, mmu-miR-3087-3p, mmu-miR-3089-5p, mmu-miR-340-5p, mmu-miR-3473a, mmu-miR-363-5p, mmu-miR-380-3p, mmu-miR-466f-3p, mmu-miR-466m-3p, mmu-miR-466o-3p, mmu-miR-696, mmu-miR-7a-5p, mmu-miR-7b-5p, mmu-miR-882,
mmu-miR-9-5p

microRNA set: response to hypobaric hypoxia (GO:1990910)
